Organism: Danio rerio
Source: Alliance of Genome Resources curated wild-type expression
Aspect: zebrafish anatomy

Genes expressed here (3):
- slc20a1a (solute carrier family 20 member 1a): (Adult, RNA in situ) PMID:25145398
- cubn (cubilin (intrinsic factor-cobalamin receptor)): (Adult, RNA in situ) PMID:25145398
- mafba (MAF bZIP transcription factor Ba): (Adult, RNA in situ) PMID:21897357; (Adult, RNA in situ) PMID:25145398

Structure: proximal convoluted tubule
Renal tubule that connects to the renal corpuscle.
Identifier: ZFA:0005290
Parent terms: is a renal duct; part of renal tubule
